system process
Xenopus tropicalis, Gene Ontology annotations

A multicellular organismal process carried out by any of the organs or tissues in an organ system. An organ system is a regularly interacting or interdependent group of organs or tissues that work together to carry out a biological objective.

Identifier: GO:0003008
Synonyms: organ system process
Parent terms: is a multicellular organismal process
Child terms with annotated genes: muscle system process (68); circulatory system process (95); renal system process (10); excretion (2); digestive system process (17); nervous system process (697); endocrine process (14)
Aspect: biological process
Further genes annotated only to more specific terms: 832
Evidence codes: IEA electronic annotation

Genes annotated directly: acts upstream of or within, IEA (13):
chrng, htr4, kcnq1, LOC100492908, nos1, notch2, or51an1, or51ao1, or51ao2, oxtr, tbc1d8, tbc1d9, tbc1d9b
